positive regulation of glial cell proliferation (GO:0060252)
Homo sapiens, miEAA, GO Annotations indirect mature

microRNAs (56):
- hsa-let-7a-5p
- hsa-let-7c-5p
- hsa-let-7f-5p
- hsa-miR-1-3p
- hsa-miR-106a-5p
- hsa-miR-107
- hsa-miR-124-3p
- hsa-miR-125a-3p
- hsa-miR-125b-5p
- hsa-miR-130a-3p
- hsa-miR-1343-3p
- hsa-miR-136-5p
- hsa-miR-142-3p
- hsa-miR-143-3p
- hsa-miR-146a-5p
- hsa-miR-146b-5p
- hsa-miR-149-5p
- hsa-miR-155-5p
- hsa-miR-17-5p
- hsa-miR-187-3p
- hsa-miR-19a-3p
- hsa-miR-203a-3p
- hsa-miR-204-5p
- hsa-miR-21-5p
- hsa-miR-216b-5p
- hsa-miR-223-3p
- hsa-miR-24-3p
- hsa-miR-26a-1-3p
- hsa-miR-26a-2-3p
- hsa-miR-26a-5p
- hsa-miR-335-5p
- hsa-miR-34a-5p
- hsa-miR-3613-3p
- hsa-miR-365a-3p
- hsa-miR-3675-3p
- hsa-miR-3690
- hsa-miR-376a-3p
- hsa-miR-376c-3p
- hsa-miR-3938
- hsa-miR-4254
- hsa-miR-432-5p
- hsa-miR-4434
- hsa-miR-4516
- hsa-miR-451a
- hsa-miR-452-5p
- hsa-miR-4531
- hsa-miR-493-3p
- hsa-miR-505-5p
- hsa-miR-5703
- hsa-miR-6731-3p
- hsa-miR-6783-3p
- hsa-miR-877-3p
- hsa-miR-887-3p
- hsa-miR-9-5p
- hsa-miR-93-5p
- hsa-miR-98-5p
